GO term: 1-phosphatidylinositol-4,5-bisphosphate 3-kinase activity
Species: Mus musculus
Database: Gene Ontology annotations
Description: Catalysis of the reaction: a 1-phosphatidyl-1D-myo-inositol 4,5-bisphosphate + ATP = a 1-phosphatidyl-1D-myo-inositol 3,4,5-trisphosphate + ADP + H+.
Identifier: GO:0046934
Synonyms: phosphatidylinositol-4,5-bisphosphate 3-kinase activity
Parent terms: is a phosphatidylinositol kinase activity
Aspect: molecular function
Evidence codes: IBA biological aspect of ancestor; IDA direct assay; IEA electronic annotation; ISO sequence orthology; ISS sequence or structural similarity; TAS traceable author statement

Genes annotated directly (7):
- Ipmk (inositol polyphosphate multikinase): enables, IEA; ISS; ISO
- Pik3c2a (phosphatidylinositol-4-phosphate 3-kinase catalytic subunit type 2 alpha): enables, IEA; ISS; ISO
- Pik3ca (phosphatidylinositol-4,5-bisphosphate 3-kinase catalytic subunit alpha): enables, TAS; IEA; IBA; ISO
- Pik3cb (phosphatidylinositol-4,5-bisphosphate 3-kinase catalytic subunit beta): enables, IEA; ISS; ISO
- Pik3cd (phosphatidylinositol-4,5-bisphosphate 3-kinase catalytic subunit delta): enables, IEA
- Pik3cg (phosphatidylinositol-4,5-bisphosphate 3-kinase catalytic subunit gamma): enables, IEA; ISS; IBA; ISO
- Pik3r6 (phosphoinositide-3-kinase regulatory subunit 6): contributes to, IDA PMID:19906996
